Phenotype: decreased testes secretion
Species: Mus musculus
Database: Mouse Genome Informatics, Mammalian Phenotype annotations of single-gene genotypes
Description: reduction in the production and/or release of hormones from testicular tissue
Identifier: MP:0014269
Synonyms: male hypogonadism; reduced testis secretion
Parent terms: is a abnormal testes secretion; is a decreased sex gland secretion

Genes whose perturbation gives this phenotype (11):
- Adra1b (adrenergic receptor, alpha 1b): Adra1b<tm1Cta>/Adra1b<tm1Cta> PMID:17951539
- Bmi1 (Bmi1 proto-oncogene, polycomb ring finger): Bmi1<tm1Brn>/Bmi1<tm1Brn> PMID:29559852
- Csf1r (colony stimulating factor 1 receptor): Csf1r<tm1Ers>/Csf1r<tm1Ers> PMID:11756160
- Gal (galanin and GMAP prepropeptide): Gal<tm1Wyn>/Gal<tm1Wyn> PMID:12845222
- Ghr (growth hormone receptor): Ghr<tm1Jjk>/Ghr<tm1Jjk> PMID:10067829
- Gsx1 (GS homeobox 1): Gsx1<tm1Ssp>/Gsx1<tm1Ssp> PMID:8631293
- Lhcgr (luteinizing hormone/choriogonadotropin receptor): Lhcgr<tm1Hht>/Lhcgr<tm1Hht> PMID:11145748
- Nkx2-1 (NK2 homeobox 1): Nkx2-1<tm1Shk>/Nkx2-1<tm1Shk> PMID:12399445
- Sirt1 (sirtuin 1): Sirt1<tm1Mcby>/Sirt1<tm1Mcby> PMID:18987333
- Tnf (tumor necrosis factor): Tnf<tm1Gkl>/Tnf<tm1Gkl> PMID:18832037
- Vip (vasoactive intestinal polypeptide): Vip<tm1Clw>/Vip<tm1Clw> PMID:17592029
